# NSF

Organism: Homo sapiens
Source: miEAA, miRTarBase mature

microRNAs (13):
- hsa-miR-100-5p
- hsa-miR-103a-3p
- hsa-miR-16-5p
- hsa-miR-192-5p
- hsa-miR-193b-3p
- hsa-miR-205-5p
- hsa-miR-215-5p
- hsa-miR-218-5p
- hsa-miR-26b-5p
- hsa-miR-32-5p
- hsa-miR-877-3p
- hsa-miR-92a-3p
- hsa-miR-92b-3p
